Gene list: Conjunctivitis
Species: Homo sapiens
Database: Enrichr library DisGeNET
Set type: genes associated with a disease
Resource: https://www.disgenet.org

Genes (43):
- TCF3 (transcription factor 3)
- TNF (tumor necrosis factor)
- MBTPS2 (membrane bound transcription factor peptidase, site 2)
- DDB2 (damage specific DNA binding protein 2)
- BLNK (B cell linker)
- FOXC2 (forkhead box C2)
- CD19 (CD19 molecule)
- ERCC6 (ERCC excision repair 6, chromatin remodeling factor)
- RAG2 (recombination activating 2)
- NLRP3 (NLR family pyrin domain containing 3)
- DNASE1L3 (deoxyribonuclease 1L3)
- MMP2 (matrix metallopeptidase 2)
- BTK (Bruton tyrosine kinase)
- TNFRSF13B (TNF receptor superfamily member 13B)
- PLG (plasminogen)
- LRRC8A (leucine rich repeat containing 8 VRAC subunit A)
- IGLL1 (immunoglobulin lambda like polypeptide 1)
- POLH (DNA polymerase eta)
- XPC (XPC complex subunit, DNA damage recognition and repair factor)
- UROS (uroporphyrinogen III synthase)
- XPA (XPA, DNA damage recognition and repair factor)
- USB1 (U6 snRNA biogenesis phosphodiesterase 1)
- DKC1 (dyskerin pseudouridine synthase 1)
- TP63 (tumor protein p63)
- CR2 (complement C3d receptor 2)
- ERF (ETS2 repressor factor)
- LRBA (LPS responsive beige-like anchor protein)
- TNFRSF13C (TNF receptor superfamily member 13C)
- ICOS (inducible T cell costimulator)
- PSMB8 (proteasome 20S subunit beta 8)
- CD79B (CD79b molecule)
- SAT1 (spermidine/spermine N1-acetyltransferase 1)
- PTAFR (platelet activating factor receptor)
- GJB6 (gap junction protein beta 6)
- CD79A (CD79a molecule)
- FGFR2 (fibroblast growth factor receptor 2)
- PIK3R1 (phosphoinositide-3-kinase regulatory subunit 1)
- SAMD9 (sterile alpha motif domain containing 9)
- COL7A1 (collagen type VII alpha 1 chain)
- BTD (biotinidase)
- IGHM (immunoglobulin heavy constant mu)
- SLC39A4 (solute carrier family 39 member 4)
- RAG1 (recombination activating 1)
